# borealin

Organism: Homo sapiens
Source: Harmonizome dataset GeneRIF Biological Term Annotations
Set type: biological term
Association: gene-biological term associations from literature-supported statements describing functions of genes
Measurement: association by literature curation

Genes (11):
SUMO2 RB1 CDCA8 RANBP2 SUMO3 TTK SENP3 INCENP TP53 BIRC5 KMT2E
